microRNA set: AAUGCCC
Species: Rattus norvegicus
Database: miEAA, miRBase Seed family mature

microRNAs (1):
- rno-miR-365-3p
